# retrograde protein transport, ER to cytosol

Organism: Bos taurus
Source: Gene Ontology annotations
Aspect: biological process
Evidence codes: IBA biological aspect of ancestor; IEA electronic annotation

The directed movement of unfolded or misfolded proteins from the endoplasmic reticulum to the cytosol through the translocon.

Genes annotated directly (4):
- AFG2B (AFG2 AAA ATPase homolog B): involved in, IBA
- BCAP29 (B cell receptor associated protein 29): involved in, IBA
- SELENOS (selenoprotein S): involved in, IBA
- VCP (valosin containing protein): involved in, IBA; IEA

Genes annotated directly: involved in, IEA (9):
- UFD1 (ubiquitin recognition factor in ER associated degradation 1)
- HM13 (histocompatibility minor 13)
- HSP90B1 (heat shock protein 90 beta family member 1)
- NPLOC4 (NPL4 homolog, ubiquitin recognition factor)
- DERL2 (derlin 2)
- TMEM129 (transmembrane protein 129, E3 ubiquitin ligase)
- SEL1L (SEL1L adaptor subunit of ERAD E3 ubiquitin ligase)
- SYVN1 (synoviolin 1)
- DERL1 (derlin 1)

Identifier: GO:0030970
Synonyms: protein dislocation from ER; protein retrotranslocation, ER to cytosol; retrograde protein transport, endoplasmic reticulum to cytosol
Parent terms: is a protein transport; part of ERAD pathway
